Organism: Rattus norvegicus
Source: Gene Ontology annotations
Aspect: biological process
Evidence codes: IEA electronic annotation; ISO sequence orthology

Genes annotated directly (3):
- Fam168a (family with sequence similarity 168, member A): involved in, IEA; ISO
- Rps3 (ribosomal protein S3): involved in, ISO
- Rps3l1 (ribosomal protein S3 like 1): involved in, IEA

GO term: positive regulation of base-excision repair
Any process that activates or increases the frequency, rate or extent of base-excision repair.
Identifier: GO:1905053
Synonyms: positive regulation of BER; up regulation of base-excision repair; up regulation of BER; up-regulation of base-excision repair; up-regulation of BER; upregulation of base-excision repair
Parent terms: is a positive regulation of DNA repair; is a regulation of base-excision repair
Regulates: positively regulates base-excision repair
